GO term: chloride transmembrane transporter activity
Species: Candida albicans SC5314
Database: Gene Ontology annotations
Description: Enables the transfer of chloride ions from one side of a membrane to the other.
Identifier: GO:0015108
Synonyms: chloride ion transmembrane transporter activity
Parent terms: is a monoatomic anion transmembrane transporter activity
Child terms with annotated genes: chloride channel activity (3); chloride:monoatomic cation symporter activity (1)
Aspect: molecular function
Evidence codes: IDA direct assay; IGI genetic interaction; IMP mutant phenotype

Genes annotated directly (1):
- TRK1 (Trk1p): enables, IDA PMID:15485849; IMP PMID:15485849; IMP PMID:19175416; IGI with SGD:S000003665, SGD:S000001758 PMID:19175416

Further genes annotated to more specific terms (4):
CAALFM_C306710WA, CAALFM_C304360WA, CAALFM_C604370WA, GEF2
